Organism: Homo sapiens
Source: ChEA3 tissue library, skin
Content: genes co-expressed with the factor in samples of this tissue

Co-expressed genes (300):
WNT5B, HOXA11, FRMD1, CTD-2651B20.5, GAMT, MEIS3, MAP1A, CTB-47B11.1, GATA2, MAGED1, PODNL1, CLVS1, NT5DC2, FFAR1, LAYN, SNRPFP1, ALDH3B1, GGT5, MFSD2B, SEPTIN11, RHOJ, FBXL12, GRHPR, APLP1, RP11-627K11.1,
AL049794.1, RTL8C, IGLVV-58, ZNF707, RP11-270M14.1, TWIST1, CRLF2, RECK, MYLK, DRAM1, RPL12P26, RP11-275I14.2, ARL2BP, RP11-302F12.1, VWCE, AC025750.5, P3H4, AC096649.1, NEXN, PRLHR, RPL23AP91, OR2AM1P, TOX2, RP11-553E24.1, KRT18P38,
RPS18P1, PHOX2A, RP11-231P20.2, RP11-585K6.2, SYDE1, HMGN2P17, RPL36AP21, RP11-685B14.1, PAPSS2, AC074019.2, RP11-42O15.2, LGALS1, PRSS40A, AL353898.1, SRA1, AC005086.1, PNLIPRP1, RP11-742D12.1, DMPK, GS1-21A4.2, RPS2P7, PCGF2, RP11-599B13.6, SPOCD1, ALPK2,
POLB, RPL32P33, AC012454.4, GAPDHP67, PKD2, ZNF157, PDCD5, TMEM150B, RP11-108K3.5, RASL10B, RP11-289K10.1, ACTG1P9, LARP7P1, PRR16, RPL38P3, RP4-575N6.2, CTD-2218G20.1, MXRA8, RPL32P28, RP5-1097F14.1, TBXA2R, RPS27AP2, RP11-290O12.1, IGHVII-20-3, TERB2,
RP4-583P15.14, ID2, CCBE1, CCDC188, CTD-2272G21.2, HSPE1P10, S1PR3, PRKCA, PCDHB19P, H3C9P, CREB3L1, CAPN5, NUMBL, FAM161B, RPL7AP3, GADD45GIP1, DOCK8-AS1, UACA, RPSAP61, PARVA, PPP1R14D, RP11-306I1.1, TPM2, AC090154.1, SLC2A10,
SLC36A3, DMC1, AGGF1P3, CIB1, PRR23C, LRFN3, RAI14, DSTNP2, DENND2A, DNAJC5B, FTLP6, PXDN, RP11-328L11.1, CTA-21C21.1, KANK2, RPS17P2, P3H3, RP11-558O12.1, FAR2P3, CDH2, RP11-564C4.4, RP11-436H11.1, FOXF2, TCEAL9, RP11-347C12.3,
IVD, CLIP3, REXO1L4P, SYT11, RAC1P5, RPS10P5, AC079250.1, COX7A1, NID1, ATOH8, TGFB1I1, HSPD1P5, SLC39A3, CNTNAP1, RP11-311D14.1, IZUMO2, FKRP, RP11-244J10.1, OR8I4P, DDR2, CD248, DECR2, SIGLEC15, RP11-48B14.1, RPL18AP17,
ISY1, OXTR, AC008753.3, CALU, RP11-445N18.3, RPL6P25, MYL6, USP9YP27, LMO7, HECW1, TMEM130, ARNT2, HSP90AA4P, CERCAM, XXBAC-BPG299F13.15, RP11-242C24.2, FMN2, PDCD6IPP2, AC009967.3, DYDC1, MYOD1, GPX8, RP11-466F5.3, SLC35A2, EFEMP2,
RP11-454F8.2, EHD2, DPF1, KRT18P21, ADM, HOXA10, USP9YP8, ENG, HMGN1P10, TMEM44, RPL12P33, CTD-2526L21.2, RP11-159H10.1, TRAPPC2B, TMEM145, RP5-831C21.1, INMT, VEGFC, PNLIPP1, GPM6BP3, RPL7AP34, PPIAP15, CH17-5A7.1, RP11-492D6.3, CAMK1,
RP11-941H19.1, GRAMD4P6, PLIN3, PDE4DIPP4, RP11-114H23.3, CALHM2, AC006133.3, SPACA7, MAST1, GALNTL5, CTC-484M2.1, FLT3LG, RP3-455J7.3, IRAG1, MTND4LP19, AR, HNRNPA1L3, IGHVII-49-1, TMEM105, CDH18, AC092651.1, AC092570.3, RPL22P11, AC073072.7, CTB-159G17.4,
CHMP2A, HMGN2, GAPDHP32, CPT1C, AKIRIN1, RP11-33O4.2, AC004824.1, AC004824.2, WDR1, ORAI2, RPL29P25, BICRA, SLIT2, CCDC71L, FHL2, COTL1, IGHV3-57, ADAM33, RP5-1125M8.3, CFTRP1, ZNF396, CAMK2G, ANXA11, TCF23, UGT2B4,
SMARCA1, CDC42EP3, RNF24, GSTT4, PHKG1P4, REXO1L5P, RP11-21I4.4, ARHGDIG, RPL7P16, DACT3, OSR2, RP11-310N16.1, TSPY15P, HIRAP1, SEMA6B, DAND5, LTAP1, PCOLCE, CMBL, DAB2, AC009120.8, RP11-365F18.3, PRRX2, GP2, BHMT2

Transcription factor: NR2F1 (nuclear receptor subfamily 2 group F member 1)
